CREB3L2 (cAMP responsive element binding protein 3 like 2)
Homo sapiens, ChEA3 tissue library, heart

Content: genes co-expressed with the factor in samples of this tissue

Co-expressed genes (300):
BRPF3, MED1, POM121C, PIP5K1A, BRAP, ZSCAN22, FAM193A, PSTK, SGPL1, ANKRD11, BAZ1B, ZNF592, SEC16A, PPP1R10, ZSWIM6, SERTAD2, SYNRG, ATXN2, POLR3C, HIVEP1, TULP3, POM121, FAM120B, HMGXB4, GLI2,
FARP2, SP1, CCDC6, YTHDF1, LARP1, LUZP1, ARHGAP32, CASP2, USP42, HLCS, ZFHX2, LANCL2, RNF4, CSRNP2, ZNF532, ZNF746, POLR3B, STAU1, DRC2, DDX55, PRKD1, CTNND1, ZSCAN25, HEATR6, ACACA,
NCOA6, PRPF8, KIAA0753, CHAMP1, RHOA, EIF2B1, HNRNPUL1, SLC31A1, TMBIM6, SLC35B4, RNF34, SIMC1, WIPF2, DCLRE1B, TET3, ZBED4, CYFIP1, SLBP, RFX7, CSNK2A2, ATP6V0A2, RCOR1, SEC31A, EP400, TTC17,
SENP1, SPRED2, PHF12, RIOK1, SAP130, HTT, LSM12P1, ZNF473, ZNF134, AREL1, DHX8, TRAF3, ZNF318, GPATCH8, DLG5, SLFNL1, RPRD2, AHCYL1, KMT2D, AP2B1, ETV6, NIPA2, PIGCP1, ZNHIT6, ALG8,
ETV5, DUSP11, ISG20L2, ANKRD61, KMT5A, DCTN5, USP14, RNF111, R3HDM1, ZCCHC14, SIN3A, AJUBA, NUP188, NUP214, TGFBRAP1, TMEM39A, GATAD2B, DCDC2B, USP7, NRP2, BTF3L4, MED14, CEP164, CAPRIN1, MTMR2,
SCAF4, TPGS2, NUP153, PHAF1, AADAT, DDX18, GLG1, SLC37A3, TCF7L2, DYNLL1, EEF1AKMT3, JADE3, KCTD10, PTPN14, SMG6, ZNF516, XPO7, PRRC1, CEP89, LPIN2, CEP104, CEMIP2, CHST11, TBP, GGCX,
PRRC2C, RAB8A, DROSHA, DDX42, DIAPH3, MPZL1, UTP14A, CHD8, DDX52, CTD-2010I16.1, TLK2, SEC24A, DCAKD, OR7E7P, VPS4B, KRT18, ZNF35, DNAH10OS, FNBP1, SMAD3, CREBBP, UTP25, GLI3, SMC1A, RP5-864K19.6,
FBXW8, ZBTB39, BACE1, PCDHGB7, TJP1, ZNF623, URB2, ASIC1, NFYA, ZNF317, CTCF, TOR1A, MAP3K12, EIF4G2, DUSP12, ANKLE2, ABL1, CSTF3, FBLN7, CLINT1, RARS2, PLEKHA8P1, KIF3B, PHACTR4, MARS1,
RFT1, TRAPPC10, ZNF621, SNX5, POGK, ASXL1, XPOT, SLC25A44, TFG, NKRF, PTP4A1, OSBP, TP53I11, TNFRSF21, COPS7B, SLC29A3, APEX1, FARP1, RFWD3, E2F3, CNN3, LSM14A, NUAK1, ITSN1, ANAPC7,
BCORL1, TCP11L1, PLXNA1, PRPS1P2, TIMM10B, ZBTB49, AC068134.10, SEPTIN8, ZNF618, SLC7A1, MASP2, APPL2, BRD8, CDK4, SLC36A1, TLCD3A, ERRFI1, RIMOC1, ECD, STT3A, NEMP1, RP11-792A8.3, DNAH10, USP36, LDLRAD3,
RP11-589M4.4, RAN, RAD54L2, KANSL2, OCRL, DHFRP1, GOLGA7, RTL10, CCDC77, VIPAS39, ACTN4, RP11-155G14.5, SPRING1, SETD2, WDR20, BPNT2, CYB5R2, FOLR1, DZIP1, FBXL12, ARID1A, TBC1D20, TSSK4, CNOT1, DPAGT1,
N4BP1, FRS2, RP11-288H12.3, NUP50, SNRNP200, RGL1, IARS1, SPTAN1, NCBP3, ZNF280B, FOXF2, ZFC3H1, DCAF7, CIT, PABPC1, DDX31, ZDHHC6, SEC23IP, NUCLEOLINP1, DDX20, SRRM2, GPC6, DDX47, PAXIP1, TMEM184C
